Organism: Homo sapiens
Source: Harmonizome dataset CM4AI U2OS Cell Map Protein Localization Assemblies
Set type: biological term
Association: protein-biological term associations from integrated AP-MS interactions and IF imaging
Measurement: association by data aggregation

Genes (16):
AHNAK, FNTA, GDI2, HRAS, IKBKE, INPP5A, MRAS, PPP1R16A, RAB27B, RAP1GDS1, RNASE1, RRAS, RRAS2, SYTL2, SYTL4, TRIM4

Gene set: Ras family interactors
